Organism: Homo sapiens
Source: Harmonizome dataset CTD Gene-Disease Associations
Set type: disease
Association: gene-disease associations by manual literature curation
Measurement: association by literature curation

Genes (7):
GDF1, CFC1, CRTC3, DNAJC15, HUS1, RNASET2, ACAA1

Set: Double Outlet Right Ventricle
OMIM mapping confirmed by DO. [SN]. (Human Disease Ontology, DOID_6406)
Link: http://ctdbase.org/detail.go?type=disease&acc=MESH:D004310
